Organism: Rattus norvegicus
Source: Rat Genome Database disease ontology annotations
Evidence codes: ISO sequence orthology

Genes annotated directly (5):
- Myd88 (MYD88, innate immune signal transduction adaptor): ameliorates, ISO PMID:21519141; ISO PMID:26712311 | exacerbates, ISO PMID:29960049; ISO PMID:30650348
- Birc3 (baculoviral IAP repeat-containing 3): ameliorates, ISO PMID:26037070 | disease progression, ISO PMID:23388545
- Mapk14 (mitogen activated protein kinase 14): ameliorates, ISO PMID:29907597; ISO PMID:30541887 | exacerbates, ISO PMID:24684847
- Mir31 (microRNA 31): exacerbates, ISO PMID:28600172
- Cyp24a1 (cytochrome P450, family 24, subfamily a, polypeptide 1): treatment, ISO PMID:31877961

Disease: Colitis-Associated Neoplasms
Colonic neoplasms associated with chronic inflammation conditions such as ULCERATIVE COLITIS and CROHN DISEASE. (MESH)
Identifier: DOID:9004831
Synonyms: Colitis-Associated Cancer; Colitis-Associated Colon Cancer; Colitis-Associated Colorectal Cancer
Parent terms: is a Colonic Neoplasms
